GO term: THO complex
Species: Danio rerio
Database: Gene Ontology annotations
Description: The THO complex is a nuclear complex that is required for transcription elongation through genes containing tandemly repeated DNA sequences. The THO complex is also part of the TREX (TRanscription EXport) complex that is involved in coupling transcription to export of mRNAs to the cytoplasm. In S. cerevisiae, it is composed of four subunits: Hpr1p, Tho2p, Thp1p, and Mft1p, while the human complex is composed of 7 subunits.
Identifier: GO:0000347
Parent terms: is a nuclear protein-containing complex
Child terms with annotated genes: THO complex part of transcription export complex (4)
Aspect: cellular component
Evidence codes: IBA biological aspect of ancestor; IEA electronic annotation

Genes annotated directly (2):
- thoc2 (THO complex 2): part of, IEA
- thoc6 (THO complex 6): part of, IBA

Further genes annotated to more specific terms (3):
thoc5, thoc7, thoc1
